Phenotype: Cerebral berry aneurysm
Species: Homo sapiens
Database: Human Phenotype Ontology gene annotations
Description: A small, sac-like aneurysm (outpouching) of a cerebral blood vessel.
Identifier: HP:0007029
Synonyms: Cerebral saccular aneurysm
Parent terms: is a Dilatation of the cerebral artery

Genes with this phenotype in their diseases (6):
- ANGPTL6 (angiopoietin like 6): Familial cerebral saccular aneurysm (ORPHA:231160, obligate)
- COL3A1 (collagen type III alpha 1 chain): Familial cerebral saccular aneurysm (ORPHA:231160, obligate)
- ENG (endoglin): Familial cerebral saccular aneurysm (ORPHA:231160, obligate)
- PKD1 (polycystin 1, transient receptor potential channel interacting): polycystic kidney disease 1 (OMIM:173900, 4/88)
- TGFBR3 (transforming growth factor beta receptor 3): Familial cerebral saccular aneurysm (ORPHA:231160, obligate)
- THSD1 (thrombospondin type 1 domain containing 1): aneurysm, intracranial berry, 12 (OMIM:618734, 14/17); Familial cerebral saccular aneurysm (ORPHA:231160, obligate)
